nuclei small WBPhenotype:0001792
Caenorhabditis elegans, WormEnrichr library Phenotypes WormBase 2018

Set type: genes associated with a phenotype

Genes (165):
act-4, act-5, ani-2, atln-1, atp-2, byn-1, C56A3.10, C56A3.9, cap-1, ccm-3, cct-1, cct-4, cct-5, chs-1, copa-1, copb-1, copb-2, cox-5B, csn-6, ctps-1, cyb-3, cyk-4, dars-1, dhc-1, eef-1A.1,
eftu-2, egg-3, egl-45, eif-2beta, eif-2gamma, eif-3.C, eif-3.I, erfa-1, F21D5.7, F40H6.6, F45G2.8, F59C6.12, F59H6.3, fasn-1, fib-1, gck-1, gld-1, grl-10, his-47, his-57, his-61, his-65, his-68, hsp-4, ifet-1,
iff-1, ima-3, imb-3, inx-14, inx-8, inx-9, kin-19, lin-41, lmn-1, lpin-1, lsm-5, mdt-19, mek-2, mog-5, mog-7, mpk-1, mrpl-47, mup-4, ndub-10, ned-8, nmt-1, nmy-2, noca-1, npp-10, npp-7,
nspb-1, nspb-2, nspb-3, nspb-4, nspb-5, nud-1, ostb-1, paa-1, pab-1, pbs-2, pcf-11, plrg-1, pod-1, puf-10, puf-5, puf-6, puf-7, ran-1, ran-2, ran-3, rho-1, rike-1, rmd-1, rpl-10a, rpl-12,
rpl-13, rpl-15, rpl-17, rpl-26, rpl-30, rpl-31, rpl-39, rpl-4, rpl-6, rplp-0, rpn-6.1, rpn-7, rps-10, rps-11, rps-12, rps-13, rps-15, rps-16, rps-17, rps-19, rps-2, rps-20, rps-21, rps-23, rps-26,
rps-27A, rps-28, rps-29, rps-3, rps-3A, rps-5, rps-7, rps-8, rps-9, rpsa-1, rpt-4, skp-1, smgl-1, sna-3, snap-1, snap-29, snr-2, snr-4, snr-5, snr-6, snr-7, srpa-68, syf-3, T01C3.11, T07D10.8,
tba-1, tbg-1, teg-4, timm-23, trcs-2, ttr-14, ubq-1, ubq-2, ucr-1, vha-11, vps-4, Y48G8AL.7, Y57E12AL.6, Y75B12A.1, ZC434.4
